Relations of Homo sapiens KIF3A in curated interaction databases, through Pathway Commons

KIF3A interacts with ACBD5 (BioGRID) [PMID 34079125]; ACP3 (IntAct/BioGRID) [PMID 28514442, 33961781]; ALOX15B (IntAct/BioGRID) [PMID 28514442, 33961781]; ANXA8 (IntAct/BioGRID) [PMID 28514442]; AP3B1 (IntAct/DIP) [PMID 19934039]; APC (HPRD) [PMID 11912492]; APP (BioGRID) [PMID 21244100, 21832049]; APTX (IntAct/BioGRID) [PMID 28514442, 33961781]; ARL8A (IntAct/BioGRID) [PMID 28514442]; ARRB1 (IntAct/BioGRID) [PMID 17620599]; ARRB2 (IntAct) [PMID 23877428]; ATG16L1 (BioGRID) [PMID 37689310]; ATG9B (IntAct/BioGRID) [PMID 28514442, 33961781]; ATXN7L1 (BioGRID) [PMID 33961781]; AURKB (BioGRID) [PMID 31586073]; BAIAP2L1 (BioGRID) [PMID 33961781]; BEX4 (BioGRID) [PMID 33961781]; BOD1L1 (BioGRID) [PMID 33961781]; BORCS6 (BioGRID) [PMID 34079125]; BTG3 (IntAct) [PMID 35914814]; CALHM4 (IntAct/BioGRID) [PMID 28514442, 33961781]; CAMSAP1 (BioGRID) [PMID 33961781]; CAPN12 (BioGRID) [PMID 33961781]; CARTPT (BioGRID) [PMID 33961781]; CASP1 (IntAct/BioGRID) [PMID 26186194, 28514442, 33961781].
KIF3A interacts with CEP170 (IntAct/BioGRID) [PMID 23386061, 27173435]; CFTR (BioGRID) [PMID 17110338]; CTNNB1 (BioGRID) [PMID 27684187]; CTNNBL1 (IntAct/BioGRID) [PMID 26496610]; DCTN1 (IntAct) [PMID 23386061]; DCTN2 (BioGRID) [PMID 34079125]; DHX34 (IntAct/BioGRID) [PMID 26496610]; DISC1 (IntAct/BioGRID) [PMID 17043677, 31413325]; DNAJC9 (IntAct/BioGRID) [PMID 27173435]; DNPEP (IntAct/BioGRID) [PMID 27173435]; DSCAM (IntAct) [PMID 35914814]; DSCR9 (IntAct) [PMID 35914814]; DSG4 (IntAct/BioGRID) [PMID 28514442, 33961781]; DTNBP1 (IntAct/BioGRID) [PMID 26186194, 28514442, 33961781]; DUSP14 (IntAct/BioGRID) [PMID 28514442, 33961781]; DYRK2 (IntAct/BioGRID) [PMID 32707033]; EIF5B (BioGRID) [PMID 35831314]; EXOC3 (IntAct/BioGRID) [PMID 28514442, 33961781]; FAM153A (BioGRID) [PMID 33961781]; FASN (BioGRID) [PMID 26186194, 33961781]; FMR1 (IntAct) [PMID 31413325]; GAK (IntAct/BioGRID) [PMID 26496610]; GRB2 (IntAct/BioGRID) [PMID 20936779]; GTPBP1 (BioGRID) [PMID 33961781]; H3-3A (IntAct/BioGRID) [PMID 28514442, 33961781].
KIF3A interacts with H3-3B (IntAct/BioGRID) [PMID 28514442, 33961781]; H3C13 (IntAct) [PMID 30021884]; H3C14 (IntAct) [PMID 30021884]; H3C15 (IntAct) [PMID 30021884]; H4C1 (IntAct) [PMID 30021884]; H4C11 (IntAct) [PMID 30021884]; H4C12 (IntAct) [PMID 30021884]; H4C13 (IntAct) [PMID 30021884]; H4C14 (IntAct) [PMID 30021884]; H4C15 (IntAct) [PMID 30021884]; H4C16 (IntAct) [PMID 30021884]; H4C2 (IntAct) [PMID 30021884]; H4C3 (IntAct) [PMID 30021884]; H4C4 (IntAct) [PMID 30021884]; H4C5 (IntAct) [PMID 30021884]; H4C6 (IntAct) [PMID 30021884]; H4C8 (IntAct) [PMID 30021884]; H4C9 (IntAct) [PMID 30021884]; HENMT1 (IntAct/BioGRID) [PMID 28514442, 33961781]; HEPHL1 (IntAct/BioGRID) [PMID 28514442, 33961781]; HSDL2 (IntAct/BioGRID) [PMID 27173435]; HUNK (IntAct) [PMID 35914814]; IDH2 (BioGRID) [PMID 33961781]; IKBIP (BioGRID) [PMID 33961781]; INSYN1 (BioGRID) [PMID 33961781].
KIF3A interacts with INTU (IntAct/BioGRID) [PMID 27173435]; KIF3B (IntAct/BioGRID/HPRD) [PMID 7559760, 9506951, 11912492, 17825299, 26496610, 27173435 and 4 more]; KIF3C (IntAct/BioGRID/HPRD) [PMID 9450952, 26496610, 28514442, 33961781, 35271311]; KIFAP3 (IntAct/BioGRID/HPRD) [PMID 9506951, 17825299, 26344197, 26496610, 27173435, 28514442 and 3 more]; KIFBP (IntAct/BioGRID) [PMID 27173435, 28514442, 33961781]; LIG4 (BioGRID) [PMID 22990118]; LRRC15 (IntAct/BioGRID) [PMID 28514442, 33961781]; LURAP1 (BioGRID) [PMID 33961781]; LYG2 (IntAct/BioGRID) [PMID 28514442, 33961781]; LYPLA2 (IntAct/BioGRID) [PMID 28514442, 33961781]; MAGEA9 (BioGRID) [PMID 33961781]; MAGEA9B (BioGRID) [PMID 33961781]; MAP1LC3B2 (IntAct/BioGRID) [PMID 28514442]; MAP1S (BioGRID) [PMID 33961781]; MAP3K10 (BioGRID/HPRD) [PMID 9427749]; MAP3K11 (BioGRID/HPRD) [PMID 9427749]; MAPRE1 (IntAct) [PMID 26496610]; MAPT (IntAct) [PMID 35063084]; MAX (BioGRID) [PMID 35831314]; MED4 (IntAct/BioGRID) [PMID 25281560]; MFHAS1 (IntAct/BioGRID) [PMID 28514442, 33961781]; MID1IP1 (BioGRID) [PMID 33961781]; MKRN2 (BioGRID) [PMID 32460013]; MORC3 (IntAct) [PMID 35914814]; NEK1 (BIND/IntAct/BioGRID/HPRD) [PMID 14690447].
KIF3A interacts with NFYC (BioGRID) [PMID 33961781]; NHERF2 (IntAct/BioGRID) [PMID 27173435]; NOTCH1 (IntAct/BioGRID) [PMID 23022380]; NRIP1 (IntAct) [PMID 35914814]; NTRK1 (BioGRID) [PMID 25921289]; NUF2 (IntAct/BioGRID) [PMID 26496610]; PADI3 (IntAct/BioGRID) [PMID 28514442, 33961781]; PAFAH2 (BioGRID) [PMID 33961781]; PGRMC2 (BioGRID) [PMID 33961781]; PI4K2A (IntAct/BioGRID) [PMID 28514442]; PKP1 (IntAct/BioGRID) [PMID 28514442, 33961781]; PKP3 (IntAct/BioGRID) [PMID 28514442, 33961781]; PLCD1 (IntAct/BioGRID) [PMID 28514442]; PLEKHA4 (BioGRID) [PMID 31091453]; PLEKHA5 (IntAct/BioGRID) [PMID 20936779]; PLEKHJ1 (BioGRID) [PMID 33961781]; PLEKHO2 (BioGRID) [PMID 33961781]; PPP1R15A (HPRD) [PMID 10631107]; PPP1R9B (BioGRID) [PMID 35831314]; PREP (IntAct/BioGRID) [PMID 28514442, 33961781]; PRKCI (BioGRID) [PMID 35831314]; PRKN (BioGRID) [PMID 35256949, 35509820]; PSME3IP1 (IntAct/BioGRID) [PMID 26496610]; PUS1 (BioGRID) [PMID 33961781]; RAB11FIP5 (IntAct) [PMID 24591568].
KIF3A interacts with RAN (IntAct/BioGRID) [PMID 26496610]; RANBP2 (BioGRID) [PMID 19654215]; RGS20 (IntAct/BioGRID) [PMID 28514442, 33961781]; RNF181 (BioGRID) [PMID 33961781]; RPA1 (IntAct/BioGRID) [PMID 26496610]; RPGR (HPRD) [PMID 16043481]; SCLT1 (IntAct/BioGRID) [PMID 26638075]; SELENBP1 (IntAct/BioGRID) [PMID 28514442, 33961781]; SERPINB5 (IntAct/BioGRID) [PMID 28514442, 33961781]; SMC3 (HPRD) [PMID 9506951]; SNCA (BioGRID) [PMID 36634849]; SPMIP5 (BioGRID) [PMID 33961781]; SSH2 (IntAct/BioGRID) [PMID 26496610]; SSNA1 (IntAct/BioGRID) [PMID 27173435]; SSX2 (IntAct/BioGRID) [PMID 28514442]; SSX2B (IntAct/BioGRID) [PMID 28514442]; STN1 (IntAct/BioGRID) [PMID 26186194, 28514442, 33961781]; TIMM10 (BioGRID) [PMID 33961781]; TNFRSF8 (IntAct/BioGRID) [PMID 28514442, 33961781]; TRIM14 (BioGRID) [PMID 29053956]; TRIM29 (IntAct/BioGRID) [PMID 28514442, 33961781]; TRIM67 (BioGRID) [PMID 36215168]; TULP3 (IntAct/BioGRID) [PMID 23414517]; TYW3 (IntAct/BioGRID) [PMID 28514442, 33961781]; UBA6 (BioGRID) [PMID 33961781].
KIF3A interacts with USP7 (IntAct/BioGRID) [PMID 19615732]; VHL (BioGRID) [PMID 17825299]; VIRMA (BioGRID) [PMID 35831314]; VPS33A (BioGRID) [PMID 29778605]; VSIG8 (IntAct/BioGRID) [PMID 28514442, 33961781]; WHAMMP3 (BioGRID) [PMID 33961781]; XRCC4 (IntAct/BioGRID) [PMID 27173435]; ZNF785 (IntAct/BioGRID) [PMID 28514442, 33961781].
KIF3A is in a complex with KIF3B (IntAct/CORUM) [PMID 14681455, 15048131, 23750925]; KIF3C (IntAct) [PMID 14681455, 23750925]; KIFAP3 (IntAct) [PMID 14681455, 23750925]; PARD3 (CORUM) [PMID 15048131]; PARD6A (CORUM) [PMID 15048131]; PRKCI (CORUM) [PMID 15048131].